peroxisome biogenesis disorder 12A
Rattus norvegicus, Rat Genome Database disease ontology annotations

A Zellweger syndrome that has material basis in homozygous mutation in the PEX19 gene on chromosome 1q23.

Identifier: DOID:0080486
Synonyms: PBD12A; peroxisome biogenesis disorder 12A (Zellweger)
Parent terms: is a peroxisomal biogenesis disorder; is a Zellweger syndrome
Evidence codes: ISO sequence orthology

Genes annotated directly (1):
- Pex19 (peroxisomal biogenesis factor 19): ISO from OMIM; ISO from ClinVar PMID:10051604
